# lens

Organism: Rattus norvegicus
Source: TISSUES (Jensen lab), knowledge channel; confidence from 1 to 5
Aspect: BrendaTissueOBO

A highly transparent biconvex lens-shaped or nearly spherical body in the eye that focuses light rays (as upon the retina).

Genes annotated directly: confidence 4, UniProtKB-RC (4):
Lim2, Cryba1, Mif-2, Mif

Identifier: BTO:0000723
Parent terms: part of eye
